# 4-hydroxy-3-all-trans-polyprenylbenzoate oxygenase activity

Organism: Rattus norvegicus
Source: Gene Ontology annotations
Aspect: molecular function
Evidence codes: IEA electronic annotation; ISO sequence orthology; ISS sequence or structural similarity

Catalysis of the reaction: 4-hydroxy-3-all-trans-polyprenylbenzoate + 2 H+ + O2 + 2 reduced [2Fe-2S]-[ferredoxin] = 3,4-dihydroxy-5-all-trans-polyprenylbenzoate + H2O + 2 oxidized [2Fe-2S]-[ferredoxin].

Genes annotated directly (1):
- Coq6 (coenzyme Q6 monooxygenase): enables, IEA; ISS; ISO

Identifier: GO:0106364
Parent terms: is a oxidoreductase activity, acting on paired donors, with incorporation or reduction of molecular oxygen, reduced iron-sulfur protein as one donor, and incorporation of one atom of oxygen
